Organism: Rattus norvegicus
Source: Gene Ontology annotations
Aspect: biological process
Evidence codes: ISO sequence orthology; ISS sequence or structural similarity

Genes annotated directly (1):
- Nr1d1 (nuclear receptor subfamily 1, group D, member 1): involved in, ISS; ISO

Further genes annotated to more specific terms (41):
Ada, Adora1, Adora2a, Adrb1, Alb, Cartpt, Casp1, Chrnb2, Cort, Csf2, Drd1, Drd2, Drd3, Fxr1, Ghrh, Ghrhr, Ghrl, Grin2b, Hcrtr2, Il18, Il6, Kcna2, Mtnr1b, Nlgn1, Nmu,
Nps, Npy2r, Opn4, Parp1, Per3, Pglyrp1, Pmch, Ptgdr, Ptgdrl1, Ptgds, Ptger1, Ptger2, Ptger3, Ptger4, Uts2, Uts2r

GO term: regulation of circadian sleep/wake cycle
Any process that modulates the frequency, rate or extent of the circadian sleep/wake cycle.
Identifier: GO:0042749
Parent terms: is a regulation of circadian rhythm; is a regulation of behavior
Regulates: regulates circadian sleep/wake cycle
Child terms with annotated genes: regulation of circadian sleep/wake cycle, wakefulness (10); regulation of circadian sleep/wake cycle, sleep (38)
